microRNA set: GO0031674 i band
Species: Mus musculus
Database: miEAA, miRWalk GO mature

microRNAs (1):
- mmu-miR-124-3p
